# Growth and developmental delay-hypotonia-vision impairment-lactic acidosis syndrome ORPHA:391348

Organism: Homo sapiens
Source: Enrichr library Orphanet Augmented 2021
Set type: genes associated with a disease
Resource: http://www.orphadata.org/

Genes (101):
TIMM10 DRG1 COX5A NPM3 GGCT MRPL16 ATP5MC3 MRPL15 PA2G4 MRPS18B RPP40 MDH2 MRPL51 NOP16 NHP2 MRM3 SNRNP25 MRPL21 ATP5PB MTCH2 MRPS7 IMP4 PSMG1 NDUFS3 MRTO4
SRPRB MRPS16 ATP5MF MRPS35 SNRPC FARSB KARS1 MRPL24 MRPL47 TIMM9 FH CYC1 NME2 NDUFAB1 ALKBH2 NDUFB9 RAN DNPH1 COA4 SNRPD3 MRPL14 NDUFAF2 PDHA1 NAXE HSPE1
MRPL40 SNRPE GRPEL1 UQCRFS1 PDCD5 MRPL2 METTL1 CCDC51 TSFM HAX1 SFXN4 C1QBP AIFM1 NME1 BCCIP HINT1 AHCY PDCD2L NDUFA8 MRPL58 DAP3 TOMM22 MRPS15 CHCHD4 BCS1L
WDR77 MRPL45 MAIP1 TIMCC TIMM8A HSD17B10 RPF2 SUCLG1 TMEM177 PRDX3 TACO1 ECHS1 COQ3 MRPS9 MRPL27 STOML2 TUFM UQCRQ DCTPP1 IMMT MRPL11 ATP5MC1 MRPS27 MRPL36 PHB1
MRPL37
